Gene set: lateral sclerosis
Organism: Homo sapiens
Source: Enrichr library OMIM Disease
Set type: genes associated with a disease
Resource: http://www.omim.org/downloads

Genes (19):
- ALS2 (alsin Rho guanine nucleotide exchange factor ALS2)
- ALS3 (amyotrophic lateral sclerosis 3 (autosomal dominant))
- ALS7 (amyotrophic lateral sclerosis 7)
- ALSFTD1
- ANG (angiogenin)
- CHMP2B (charged multivesicular body protein 2B)
- DCTN1 (dynactin subunit 1)
- FIG4 (FIG4 phosphoinositide 5-phosphatase)
- FUS (FUS DNA/RNA binding protein)
- NEFH (neurofilament heavy chain)
- PARK7 (Parkinsonism associated deglycase)
- PLSA1 (Primary lateral sclerosis, adult, 1)
- PRPH (peripherin)
- SETX (senataxin)
- SOD1 (superoxide dismutase 1)
- SPG11 (SPG11 vesicle trafficking associated, spatacsin)
- TARDBP (TAR DNA binding protein)
- TRPM7 (transient receptor potential cation channel subfamily M member 7)
- VAPB (VAMP associated protein B and C)
